# developmental and epileptic encephalopathy 73

Organism: Xenopus tropicalis
Source: Alliance of Genome Resources disease annotations
Evidence codes: IEA electronic annotation

A developmental and epileptic encephalopathy characterized by onset in the months of life of refractory seizures, profound developmental delay, failure to thrive, hypotonia, and are unable to walk, speak, or feed properly that has material basis in heterozygous mutation in the RNF13 gene on chromosome 3q25.1.

Associated genes (1):
- rnf13 (ring finger protein 13): implicated via orthology, IEA based on RNF13 (Hsa)

Identifier: DOID:0112209
Synonyms: DEE73; early infantile epileptic encephalopathy 73; EIEE73; RNF13-related condition
Parent terms: is a early infantile epileptic encephalopathy; is a autosomal dominant disease; is a developmental and epileptic encephalopathy
